Organism: Homo sapiens
Source: ChEA3 tissue library, fibroblast
Content: genes co-expressed with the factor in samples of this tissue

Co-expressed genes (300):
CXADR, HMGN3, FAM169A, L1TD1, USP44, TERF1, SET, KLHL23, SINHCAF, ANKRD18CP, ZNF204P, CRIP3, RP5-862P8.2, H3-3A, STRBP, ZNF678, KNOP1, VASH2, ZNF525, TC2N, POLR3G, IGF2BP1, LIN28A, CRIPTO, P2RY1,
SNRPN, TRIM71, LARP7, SALL4, LIN28B, HOOK1, ESRP1, RP11-255H23.2, VWDE, FNBP1L, TUNAR, HMGB3, JARID2, CCNJ, PHF21B, MYCN, HFM1, STK26, CECR2, TET1, SEPHS1, CCDC88C, F11R, WNK3, ZNF121,
NUDT10, FGF19, RBM11, ACVR2B, PRKCB, MAP7, PIM2, MAL2, IQGAP2, DCP2, ADGRV1, TUBB2B, BEND4, GABRB3, PSIP1, NPM1, TAFA4, FGFR2, SEMA6A, GRID2, SCG3, AASS, JADE1, TMEM125, PHC1,
ZNF107, EPCAM, RIMS3, CD24, FZD3, TRIM24, CBX2, NLN, ZFP42, OR5H8, KLKB1, CAMKV, SALL2, AIF1L, PRKCQ, ZNF738, GCNT2, N4BP3, RTKN2, KDF1, SORL1, RP11-686D22.6, GLDC, HOMER1, GCSH,
PALD1, BNIP3P9, GRK3, RAB11FIP4, AP001331.1, ZIC2, CYCS, XRCC5, JPH1, RBM47, AP1M2, PMS1, CALB1, HTR2C, NASP, GULP1, TAF4B, G3BP1, JMJD1C, PLS1, PAICS, VRTN, RIMS4, LCK, ALMS1,
HELLS, ABRACL, DNMT3B, TDRP, CEBPZ, RBM27, PPAT, NKAIN1, PROK2, AGPAT5, CBLC, TTC9, DENND1C, TSPAN6, HSPD1, PAK1, FHIP1A, PREX2, CRYGFP, PROKR1, AGTPBP1, B4GALT6, SYT6, CRYGD, IGF2BP3,
ZNF254, ABHD12B, RYR2, NMU, ADD2, CNMD, LRATD2, PPP1CC, NMRK2, KIF21B, TEX15, GPR19, ARL5B, EPB41L4B, COBL, ZNF649, SLC7A3, CKMT1B, HSP90AB1, RPL39L, ZNF770, PDE7A, CGNL1, CXorf65, SPTSSB,
SLC16A1, CHST4, PPP1R16B, WDR33, JPH3, PAIP2B, KCNQ2, PPM1E, LDHB, TNNI3, CRABP1, LYPLA1, PRKX, CKMT1A, PRSS45P, GINS1, TCF15, DEPDC1B, NR6A1, MRPL3, FGFBP3, MSANTD3-TMEFF1, AZIN1, TFAM, EPB41,
DDX18, USP28, CHD7, ZNF93, PLEKHH1, CACNA1B, KCNG3, EPHA1, HDAC2, KCNK5, SLC25A13, MDN1, RESF1, DCAF12L1, MTF2, MIS18A, POU2F1, PROM1, LRRN1, AP1S2, ZNF732, AQP4, DSG2, NANOG, AFDN,
C13orf42, ZNF711, ZSCAN10, PLA2G3, ARID3B, NLGN4X, MRPL42, PPM1B, ZNF92, PDZD4, NKX1-2, NSUN7, ARFGEF3, CCND2, RASL11B, MED12L, WDHD1, ANKRD34B, TTF1, HNRNPC, MAP3K9, USP9X, FUBP1, YBX2, GRIP1,
ARL5A, TJP3, ST6GALNAC3, ZNF253, NAP1L3, GPR27, CDS1, PRDM14, CCDC141, GPRIN2, NELL2, CORO2A, FHDC1, BTF3L4, ARHGAP19, GLS2, MBTD1, PTPRZ1, GGCT, APELA, BLM, GALNT17, PTPN6, HHLA1, UGT3A2,
RPS6KA1, MEX3A, PALS2, CDC7, LRBA, CPNE9, ANKRD20A11P, HSPE1, UGP2, EIF3M, LSR, WNK2, LAPTM4B, WDR49, DLAT, LIG3, IL17RD, ZNF462, PLEKHG4B, HMGCR, CLDN6, SMARCA5, MRPL50, TRDN, TENT5B

Transcription factor: ZNF138 (zinc finger protein 138)
